Organism: Candida dubliniensis CD36
Source: Gene Ontology annotations
Aspect: cellular component
Evidence codes: IEA electronic annotation

Genes annotated directly: located in, IEA (5):
SMC3 CHL4 CD36_71660 SMC1 MCD1

Further genes annotated to more specific terms (17):
- ASK1 (Ask1p)
- CD36_01010 (uncharacterized protein)
- CD36_07680 (uncharacterized protein)
- CD36_27700 (kinetochore-associated Ndc80 complex subunit)
- CD36_31230 (uncharacterized protein)
- CD36_32450 (uncharacterized protein)
- CD36_34770 (uncharacterized protein)
- CD36_84650 (uncharacterized protein)
- CDC14 (phosphoprotein phosphatase)
- CDC5 (polo kinase)
- DUO1 (Duo1p)
- IPL1 (aurora kinase)
- KAR3 (Kar3p)
- MIF2 (Mif2p)
- SMC2 (condensin subunit)
- SPC34 (Spc34p)
- YCS4 (condensin subunit)

GO term: condensed chromosome, centromeric region
The region of a condensed chromosome that includes the centromere and associated proteins, including the kinetochore. In monocentric chromosomes, this region corresponds to a single area of the chromosome, whereas in holocentric chromosomes, it is evenly distributed along the chromosome.
Identifier: GO:0000779
Synonyms: condensed chromosome, centric region
Parent terms: is a chromosome, centromeric region; part of condensed chromosome
Child terms with annotated genes: kinetochore (18)
